negative regulation of nitric-oxide synthase activity
Drosophila melanogaster, Gene Ontology annotations

Any process that stops or reduces the activity of the enzyme nitric-oxide synthase.

Identifier: GO:0051001
Synonyms: down regulation of nitric-oxide synthase activity; down-regulation of nitric-oxide synthase activity; downregulation of nitric-oxide synthase activity; negative regulation of NOS activity
Parent terms: is a regulation of nitric-oxide synthase activity; is a negative regulation of oxidoreductase activity
Aspect: biological process
Evidence codes: ISS sequence or structural similarity

Genes annotated directly (1):
- CG6179 (uncharacterized protein): involved in, ISS
